oxoglutarate dehydrogenase (succinyl-transferring) activity
Nakaseomyces glabratus CBS 138, Gene Ontology annotations

Catalysis of the reaction: N(6)-[(R)-lipoyl]-L-lysyl-[dihydrolipoyllysine-residue succinyltransferase] + 2-oxoglutarate + H+ = N(6)-[(R)-S(8)-succinyldihydrolipoyl]-L-lysyl-[dihydrolipoyllysine-residue succinyltransferase] + CO2.

Identifier: GO:0004591
Synonyms: oxoglutarate dehydrogenase (lipoamide) activity
Parent terms: is a oxidoreductase activity, acting on the aldehyde or oxo group of donors, disulfide as acceptor
Aspect: molecular function
Evidence codes: IEA electronic annotation

Genes annotated directly (1):
- KGD1 (alpha-ketoglutarate dehydrogenase KGD1): enables, IEA
